Organism: Drosophila melanogaster
Source: FlyBase phenotype annotations (phenotypic class, or the anatomical structure affected)

Genes whose perturbation gives this phenotype (1):
- mam (mastermind): mam<k1514> PMID:17220884

Phenotype: antennal lobe glomerulus DL4
Dorso-lateral glomerulus of the adult antennal lobe. It is a small glomerulus surrounded by glomeruli D, DL3 and DA1.
Identifier: FBbt:00003965
Synonyms: antennal glomerulus DL4
Parent terms: is a adult olfactory antennal lobe glomerulus
